bounding membrane of organelle
Homo sapiens, Harmonizome dataset GO Cellular Component Annotations 2015

The lipid bilayer that forms the outer-most layer of an organelle. (Gene Ontology, GO_0098588)

Link: http://amigo.geneontology.org/amigo/term/GO:0098588
Set type: cellular component

Genes (1989):
A4GNT, AADAC, ABCA2, ABCA3, ABCA4, ABCA5, ABCA7, ABCB6, ABCB9, ABCC10, ABCC4, ABCC6, ABCD1, ABCD2, ABCD3, ABCD4, ABCG1, ABO, ACACB, ACAP1, ACAP2, ACBD3, ACBD5, ACER1, ACER2,
ACER3, ACOX1, ACP2, ACP3, ACSL1, ACSL3, ACSL4, ACSL5, ACSL6, ACTR3, ADAM8, AGMO, AGPAT1, AGPAT2, AGPAT3, AGPAT4, AGPAT5, AGPS, AGTRAP, AHNAK, AIFM2, AKAP1, AKAP6, ALDH3A2, ALG1,
ALG10, ALG11, ALG12, ALG13, ALG14, ALG2, ALG3, ALG5, ALG6, ALG8, ALG9, ALOX5AP, AMBRA1, AMFR, AMN, AMPH, ANKFY1, ANKLE2, ANKRD13C, ANKS4B, ANO5, ANPEP, ANTXR1, ANTXR2, ANXA2,
ANXA3, ANXA6, ANXA7, AP1B1, AP1G1, AP1G2, AP1M1, AP1M2, AP1S1, AP1S2, AP1S3, AP2A1, AP2A2, AP2B1, AP2M1, AP2S1, AP3B1, AP3B2, AP3D1, AP3M1, AP5B1, AP5M1, AP5S1, APC2, APH1A,
APOB, APOL2, APPL1, APPL2, AQP2, AQP6, ARAP1, ARF1, ARF3, ARF6, ARFGAP1, ARFGAP2, ARFGAP3, ARFGEF1, ARFGEF2, ARFIP1, ARFIP2, ARHGAP21, ARHGAP32, ARL1, ARL13B, ARL3, ARL6, ARL6IP5, ARL8A,
ARL8B, ARMC10, ARRB1, ART1, ARV1, ASAP2, ASPH, ASPNAT, ASPSCR1, ASS1, ATAD1, ATF2, ATF6, ATF6B, ATG12, ATG14, ATG16L1, ATG16L2, ATG2A, ATG2B, ATG5, ATG9A, ATG9B, ATL1, ATL2,
ATL3, ATP10A, ATP10B, ATP10D, ATP11A, ATP11B, ATP11C, ATP13A1, ATP13A2, ATP13A4, ATP2A1, ATP2A2, ATP2A3, ATP2C1, ATP2C2, ATP5MC2, ATP5MC3, ATP6AP1, ATP6V0A1, ATP6V0A2, ATP6V0A4, ATP6V0B, ATP6V0C, ATP6V0D1, ATP6V0D2,
ATP6V0E1, ATP6V0E2, ATP6V1A, ATP6V1B2, ATP6V1C1, ATP6V1C2, ATP6V1D, ATP6V1E1, ATP6V1G1, ATP6V1H, ATP7B, ATP8A1, ATP8B3, ATP9A, AUP1, AWAT1, AWAT2, AZIN2, B2M, B3GALNT1, B3GALNT2, B3GALT1, B3GALT2, B3GALT4, B3GALT5,
B3GALT6, B3GAT1, B3GAT2, B3GAT3, B3GLCT, B3GNT1, B3GNT2, B3GNT3, B3GNT4, B3GNT5, B3GNT6, B3GNT7, B3GNT8, B3GNT9, B4GALNT3, B4GALNT4, B4GALT1, B4GALT2, B4GALT3, B4GALT4, B4GALT5, B4GALT6, B4GALT7, BAD, BAK1,
BAX, BBS1, BBS2, BBS4, BBS5, BBS7, BBS9, BCAP29, BCAP31, BCL2, BCL2A1, BCL2L1, BCL2L10, BCL2L11, BCL2L2, BET1, BID, BLOC1S1, BLZF1, BMF, BNIP3, BNIP3L, BOK, BRI3BP, BSG,
C19orf12, C1GALT1, C1GALT1C1, C3orf52, C6orf89, CA4, CABP1, CABP7, CACNG2, CACNG3, CACNG4, CACNG8, CALHM1, CALN1, CAMK1G, CAMK2A, CAMK2B, CAMK2D, CAMK2G, CANT1, CANX, CARD19, CASK, CASP4, CASP8,
CASQ1, CASQ2, CAT, CAV1, CAV2, CAV3, CBFA2T3, CD14, CD163, CD164, CD1A, CD1B, CD1C, CD1D, CD1E, CD207, CD300LG, CD320, CD36, CD4, CD63, CD68, CD74, CD8B, CD9,
CDC42, CDC50A, CDIPT, CDKAL1, CDS1, CEMIP, CEPT1, CERS1, CERS2, CERS3, CERS4, CERS5, CERS6, CERT1, CFTR, CH25H, CHERP, CHGA, CHMP1B, CHMP2A, CHMP2B, CHMP4A, CHMP4B, CHMP4C, CHMP5,
CHMP6, CHP1, CHPF, CHPF2, CHPT1, CHST1, CHST10, CHST11, CHST12, CHST13, CHST14, CHST15, CHST2, CHST3, CHST5, CHST6, CHST7, CHST8, CHST9, CHSY1, CHSY3, CISD1, CISD2, CKAP4, CLCA1,
CLCN3, CLCN4, CLCN5, CLCN6, CLCN7, CLEC16A, CLGN, CLIP3, CLN3, CLN5, CLN6, CLN8, CLSTN1, CLSTN2, CLSTN3, CLTA, CLTB, CLTC, CLVS1, CLVS2, CNGA1, CNGA2, CNGA3, CNGA4, CNGB1,
CNIH1, CNIH2, CNP, COASY, COG1, COG2, COG3, COG4, COG5, COG6, COG7, COG8, COL6A1, COLEC12, COMMD1, COP1, COPB1, COPG1, COPZ2, CORO1A, CP, CPE, CPT1A, CPT1B, CPT1C,
CPTP, CREB3, CREB3L1, CREB3L2, CREB3L3, CREB3L4, CSGALNACT1, CSGALNACT2, CSPG5, CTDNEP1, CTNS, CUBN, CUL3, CUZD1, CYB561A3, CYB5A, CYB5B, CYB5R3, CYBA, CYBB, CYP17A1, CYP19A1, CYP1A1, CYP1A2, CYP1B1,
CYP21A2, CYP26A1, CYP26B1, CYP26C1, CYP27B1, CYP2A13, CYP2A6, CYP2A7, CYP2B6, CYP2C18, CYP2C19, CYP2C8, CYP2C9, CYP2D6, CYP2E1, CYP2F1, CYP2J2, CYP2R1, CYP2S1, CYP2U1, CYP2W1, CYP39A1, CYP3A4, CYP3A43, CYP3A5,
CYP3A7, CYP46A1, CYP4A11, CYP4A22, CYP4B1, CYP4F11, CYP4F12, CYP4F2, CYP4F22, CYP4F3, CYP4F8, CYP4V2, CYP4X1, CYP4Z1, CYP51A1, CYP7A1, CYP7B1, CYP8B1, CYS1, DAB2, DAD1, DAGLA, DAGLB, DAO, DBH,
DBNL, DCSTAMP, DCT, DDN, DDOST, DDRGK1, DDX3X, DECR2, DEGS1, DEGS2, DENND1A, DEPDC5, DERL2, DGAT1, DGAT2, DGAT2L6, DHCR24, DHCR7, DHDDS, DHRS3, DHRS4, DHRS7B, DHRS7C, DHRS9, DIO1,
DIO3, DIPK1A, DIPK1B, DIPK1C, DIPK2A, DKK1, DLG1, DLG4, DMBT1, DMPK, DMTN, DMXL2, DNAJB14, DNAJB9, DNAJC1, DNAJC13, DNAJC14, DNAJC5, DNM1L, DNM2, DOC2A, DOLK, DOLPP1, DOP1B, DPAGT1,
DPM1, DPM2, DPM3, DPP4, DRAM1, DRAM2, DRD1, DRD2, DSE, DSEL, DST, DTNBP1, DUOXA1, DUOXA2, DYNAP, EBAG9, EBP, EBPL, ECE1, ECE2, EDA, EDEM1, EDEM2, EDEM3, EEA1,
EGF, EGFR, EHD1, EHD2, EHD3, EHD4, EI24, EIF2AK3, EIF5A, EIF5A2, EIF5AL1, ELAPOR1, ELOVL1, ELOVL2, ELOVL3, ELOVL5, ELOVL6, ELOVL7, EMD, EMP2, ENPEP, ENPP1, ENTPD2, ENTPD4, ENTPD6,
EPHA4, EPHA8, EPHB1, EPHX1, EPS15, ERAP1, ERAP2, ERBB2, ERC1, ERG28, ERGIC1, ERGIC2, ERGIC3, ERLIN1, ERLIN2, ERMARD, ERMP1, ERN1, ERO1A, ERO1B, ERP44, EVA1A, EVC, EVC2, EXOC3,
EXT1, EXT2, EXTL1, EXTL2, EXTL3, FA2H, FADS1, FADS2, FADS3, FAM20B, FAR1, FAR2, FCGR1A, FCGR1BP, FDFT1, FGD2, FIG4, FITM1, FITM2, FKBP10, FKBP11, FKBP14, FKBP1A, FKBP1B, FKBP2,
FKBP3, FKBP4, FKBP5, FKBP6, FKBP7, FKBP8, FKBP9, FKBPL, FKRP, FKTN, FLOT1, FLOT2, FMN2, FMO1, FMO2, FMO3, FMO4, FMO5, FNDC3A, FNDC5, FUNDC1, FURIN, FUT1, FUT2, FUT3,
FUT4, FUT5, FUT6, FUT7, FUT8, FUT9, FXYD3, FZD2, FZD4, FZD5, G6PC1, G6PC2, G6PC3, GAA, GABARAP, GABARAPL1, GABARAPL2, GAD1, GAD2, GAL3ST1, GAL3ST2, GAL3ST3, GAL3ST4, GALNT1, GALNT10,
GALNT11, GALNT12, GALNT13, GALNT14, GALNT15, GALNT16, GALNT17, GALNT18, GALNT2, GALNT3, GALNT5, GALNT6, GALNT7, GALNT8, GALNT9, GALNTL5, GALNTL6, GASK1B, GBA1, GBA2, GBF1, GBGT1, GBP1, GBP2, GCC1,
GCNT1, GCNT2, GCNT3, GCNT4, GCNT7, GDAP2, GET1, GGA1, GGA2, GGA3, GGCX, GHRHR, GIMAP1, GIMAP5, GJA1, GJB1, GJC1, GK, GK2, GLCE, GLG1, GLIPR2, GLMP, GNA11, GNAI1,
GNAI3, GNAQ, GNAT1, GNAT2, GNB1, GNB2, GNB4, GNGT1, GNPAT, GNPNAT1, GNPTAB, GNPTG, GOLGA1, GOLGA2, GOLGA3, GOLGA4, GOLGA5, GOLGA7B, GOLGA8A, GOLGA8B, GOLGB1, GOLIM4, GOLPH3, GOLPH3L, GOLT1A,
GOLT1B, GOPC, GORASP1, GORASP2, GOSR1, GOSR2, GPAA1, GPAM, GPAT2, GPAT3, GPAT4, GPER1, GPLD1, GPR137B, GPR143, GPR161, GPR37, GPSM1, GRB14, GRIA1, GRIA2, GRIA3, GRIA4, GRK1, GRM6,
GSG1, GUCA1A, GUCA1B, GUCA1C, GUCY2C, GUCY2D, GUCY2F, GXYLT1, HACD1, HACD2, HACD3, HACD4, HACE1, HADHB, HBEGF, HEPACAM2, HERPUD1, HGS, HGSNAT, HHAT, HHATL, HHIP, HIP1, HIP1R, HK1,
HK2, HLA-DMB, HLA-DOA, HLA-DOB, HLA-DPA1, HLA-DPB1, HLA-DQA2, HLA-DQB1, HLA-DQB2, HLA-DRA, HLA-DRB1, HLA-DRB3, HLA-DRB4, HLA-DRB5, HLA-E, HLA-F, HLA-G, HMGCLL1, HMGCR, HMOX1, HMOX2, HPN, HPS6, HPSE, HRAS,
HRC, HRG, HS2ST1, HS3ST2, HS3ST3A1, HS3ST3B1, HS3ST4, HS3ST5, HS6ST1, HS6ST2, HSD11B1, HSD17B12, HSD17B2, HSD17B3, HSD17B4, HSD17B6, HSD17B7, HSD3B1, HSD3B2, HSD3B7, HSP90B1, HSPA5, HSPA8, HTRA2, HYAL2,
ICA1, ICMT, IER3IP1, IFI27, IFITM3, IFT20, IFT88, IGF2R, IKBIP, IKBKE, IL15RA, IL17RD, ILDR2, IMPDH2, INPP5B, INPP5E, INSIG1, INSIG2, INSR, IRAG1, IRAG2, IRAK1, IRAK2, IRAK4, IRF7,
IRGM, ITGA2B, ITGB3, ITM2B, ITM2C, ITPR1, ITPR2, ITPR3, IZUMO1, JAGN1, JKAMP, JPH1, JPH2, JPH3, JPH4, JSRP1, KASH5, KCNA2, KCNH1, KCNK2, KDELR1, KDELR2, KDELR3, KDSR, KIAA0319,
KIF13A, KIF16B, KLHL12, KLHL14, KLHL41, KMO, KREMEN2, KSR1, KTN1, LAMP1, LAMP2, LAMP3, LAMP5, LAMTOR1, LAMTOR2, LAPTM5, LARGE2, LCLAT1, LCTL, LDLR, LDLRAD4, LEPROT, LETMD1, LGR5, LGR6,
LITAF, LLGL1, LMAN1, LMAN1L, LMAN2, LMAN2L, LMBRD1, LMF1, LMF2, LNPEP, LNPK, LPCAT1, LPCAT2, LPCAT3, LPCAT4, LPGAT1, LPIN1, LPIN2, LPIN3, LRAT, LRIT3, LRP1, LRP2, LRP6, LRPPRC,
LRRC59, LRRC8C, LRRC8D, LRRK2, LSS, LST1, LTC4S, LY96, M6PR, MALL, MAN1A1, MAN1A2, MAN1B1, MAN1C1, MAN2A1, MAN2A2, MANEA, MANEAL, MAOA, MAOB, MAP1LC3A, MAP1LC3B, MAP1LC3B2, MAP1LC3C, MAP2K2,
MAP3K7, MAP4K2, MAPK8IP1, MAPK8IP3, MARCHF1, MARCHF2, MARCHF3, MARCHF4, MARCHF5, MARCHF8, MARCHF9, MARCO, MAVS, MBOAT1, MBOAT2, MBOAT4, MBOAT7, MBTPS1, MBTPS2, MCFD2, MCHR1, MCL1, MCOLN1, MDM2, MEAK7,
MEST, MFF, MFN1, MFN2, MFSD12, MFSD2A, MFSD8, MGAT1, MGAT2, MGAT3, MGAT4A, MGAT4B, MGAT4C, MGAT5, MGAT5B, MGLL, MGST1, MGST2, MGST3, MIA3, MICALL1, MIEF1, MIEF2, MIOS, MITD1,
MLANA, MLEC, MLXIP, MMD, MMD2, MMGT1, MMP23B, MMP24, MOAP1, MOB4, MOGAT1, MOGAT2, MOGAT3, MOGS, MOXD1, MPDU1, MPHOSPH9, MPPE1, MPV17L, MR1, MRAP, MRAP2, MRC1, MSMO1, MSR1,
MSTO1, MTARC1, MTARC2, MTCH2, MTDH, MTMR2, MTMR4, MTOR, MTX1, MTX2, MTX3, MVB12A, MVB12B, MX1, MYD88, MYL11, MYO18A, MYO19, MYO1B, MYO6, MYO7A, MYOC, MYRF, NAA60, NAGPA,
NAPA, NAPB, NAPEPLD, NAPG, NAT8, NAT8B, NAV3, NCAM1, NCF4, NCLN, NCS1, NCSTN, NDFIP1, NDFIP2, NDRG1, NDRG4, NDST1, NDST2, NDST3, NDST4, NECAB3, NEU1, NFE2L1, NLRX1, NMNAT2,
NOMO2, NOS1AP, NOS3, NOSIP, NOSTRIN, NOTCH1, NOTCH2, NOTCH3, NOTCH4, NOX4, NPC1, NR3C2, NRAS, NRROS, NSDHL, NSF, NSG1, NSG2, NTRK1, NTRK2, NUMA1, NUP210, NUS1, NXNL1, OCA2,
OCRL, OPA1, OPN1SW, OPTN, ORMDL1, ORMDL2, ORMDL3, OSBP, OSBPL11, OSBPL1A, OSBPL5, OSBPL9, OST4, OSTM1, OTOF, P2RX4, P4HTM, PACSIN2, PANX1, PAQR3, PARM1, PARP16, PCSK4, PCYOX1, PCYOX1L,
PCYT1A, PCYT1B, PCYT2, PDCD10, PDCD6, PDE6A, PDE6B, PDE6G, PDGFA, PDGFB, PDGFC, PDGFD, PDIA5, PDIA6, PECAM1, PECR, PEMT, PEX1, PEX11A, PEX11B, PEX12, PEX13, PEX14, PEX16, PEX19,
PEX2, PEX3, PEX5, PEX5L, PEX6, PGAM5, PGAP1, PGAP2, PGAP3, PGAP6, PGR, PGRMC1, PHLPP2, PI4K2A, PI4KA, PI4KB, PICK1, PIEZO1, PIGA, PIGB, PIGC, PIGF, PIGG, PIGH, PIGK,
PIGL, PIGM, PIGN, PIGO, PIGP, PIGQ, PIGS, PIGT, PIGU, PIGV, PIGW, PIGX, PIGY, PIGZ, PIKFYVE, PINK1, PIP4K2B, PIP4P1, PIP4P2, PITPNB, PITPNM1, PJA2, PKD1, PKD1L1, PKD2,
PKD2L1, PKMYT1, PLA1A, PLA2G2A, PLA2G4A, PLA2G4C, PLA2G4E, PLA2G4F, PLAUR, PLCE1, PLD1, PLD2, PLD3, PLD4, PLD6, PLEKHB2, PLEKHF1, PLEKHF2, PLIN3, PLN, PLOD1, PLOD2, PLOD3, PLP2, PLPP7,
PMAIP1, PMEL, PMEPA1, PML, PNPLA2, PNPLA3, PNPLA6, PNPLA7, PNPLA8, POC1B-GALNT4, POFUT2, POFUT3, POFUT4, POM121, POMGNT1, POMGNT2, POMK, POMT1, POMT2, POR, PORCN, PPM1L, PPP1R15A, PPP2R2B, PRAF2,
PREB, PRKCI, PROM1, PROM2, PROS1, PRPH, PSAP, PSEN1, PSEN2, PSENEN, PSKH1, PTCH1, PTDSS1, PTDSS2, PTGDS, PTGES, PTGES2, PTGFRN, PTGIS, PTGS1, PTGS2, PTPN5, PTPRN2, PXMP2, PXMP4,
PXYLP1, PYURF, QPCTL, RAB10, RAB11A, RAB11B, RAB11FIP1, RAB11FIP2, RAB11FIP3, RAB11FIP4, RAB11FIP5, RAB12, RAB13, RAB14, RAB15, RAB17, RAB1A, RAB1B, RAB20, RAB21, RAB22A, RAB23, RAB26, RAB27A, RAB27B,
RAB2A, RAB2B, RAB31, RAB32, RAB33B, RAB34, RAB35, RAB36, RAB37, RAB38, RAB39A, RAB3A, RAB3B, RAB3C, RAB3D, RAB40A, RAB40AL, RAB40B, RAB40C, RAB43, RAB5A, RAB5B, RAB5C, RAB6A, RAB6B,
RAB7A, RAB7B, RAB8A, RAB8B, RAB9A, RAB9B, RABEPK, RAC1, RAE1, RAF1, RAP1GAP, RAP2A, RAP2B, RAP2C, RASGRF2, RASGRP1, RASSF9, RB1CC1, RBSN, RCE1, RDH10, RDH11, RDH14, RDH16, RDH5,
REEP1, REEP2, REEP3, REEP4, REEP6, REP15, RET, RETSAT, RFFL, RFT1, RHBDD1, RHBDD2, RHBDF1, RHBDF2, RHEB, RHO, RHOB, RHOU, RHOV, RIC3, RILP, RINT1, RMC1, RMDN3, RND2,
RND3, RNF103, RNF121, RNF13, RNF133, RNF139, RNF152, RNF170, RNF175, RNF185, RNF24, RNF43, RNF5, ROCK1, ROM1, ROR2, RPH3A, RPH3AL, RPN1, RPN2, RPS27A, RPS6KB1, RPTOR, RRAGA, RRAGB,
RSAD2, RTCB, RTN3, RUFY1, RXYLT1, RYR1, RYR2, RYR3, SACM1L, SAMM50, SAR1B, SBF2, SC5D, SCAMP1, SCAMP2, SCAMP3, SCAMP5, SCAP, SCARA3, SCARB1, SCARB2, SCARF1, SCD, SCD5, SCFD1,
SCG3, SCGN, SCNN1A, SCOC, SCYL2, SDCBP, SDR16C5, SEC11A, SEC11C, SEC13, SEC16A, SEC16B, SEC22A, SEC22B, SEC22C, SEC23A, SEC23B, SEC23IP, SEC24A, SEC24B, SEC24C, SEC24D, SEC31A, SEC31B, SEC61A2,
SEC61G, SEC62, SEC63, SEL1L, SELENOI, SELENOK, SELENON, SELP, SEMA4C, SEPTIN2, SERINC1, SERINC5, SERP1, SERP2, SERPINA5, SEZ6L, SEZ6L2, SGK1, SGMS1, SGPL1, SGPP1, SGPP2, SH3GL1, SH3GL2, SH3GL3,
SH3GLB1, SHANK2, SHANK3, SHISA2, SHISA3, SHISA5, SIDT2, SIGMAR1, SLA2, SLC11A1, SLC11A2, SLC12A4, SLC15A3, SLC15A4, SLC16A11, SLC16A13, SLC17A3, SLC17A5, SLC17A6, SLC17A7, SLC17A8, SLC18A1, SLC18A2, SLC18A3, SLC22A17,
SLC24A5, SLC25A17, SLC26A11, SLC26A7, SLC27A2, SLC27A4, SLC27A5, SLC28A3, SLC29A3, SLC2A8, SLC30A2, SLC30A3, SLC30A4, SLC30A5, SLC30A6, SLC30A8, SLC32A1, SLC33A1, SLC33A2, SLC35A1, SLC35A2, SLC35A3, SLC35A4, SLC35A5, SLC35B1,
SLC35B2, SLC35B3, SLC35B4, SLC35C1, SLC35D1, SLC35D2, SLC35F6, SLC35G1, SLC35H1, SLC36A1, SLC36A2, SLC36A3, SLC36A4, SLC37A4, SLC38A9, SLC39A1, SLC39A4, SLC39A7, SLC3A1, SLC44A1, SLC44A2, SLC45A2, SLC48A1, SLC49A4, SLC50A1,
SLC51A, SLC66A1, SLC6A17, SLC6A4, SLC7A14, SLC9A1, SLC9A6, SLC9A7, SLC9A8, SLC9A9, SLN, SMIM14, SMO, SMPD3, SMPD4, SNAPIN, SNCA, SNF8, SNN, SNTB2, SNX1, SNX13, SNX16, SNX17, SNX18,
SNX2, SNX20, SNX25, SNX27, SNX3, SNX4, SNX5, SNX6, SNX8, SOAT1, SOAT2, SORT1, SPACA1, SPACA3, SPARC, SPART, SPATA18, SPATA19, SPCS1, SPCS2, SPCS3, SPG11, SPG21, SPHK2, SPINK5,
SPNS1, SPNS2, SPNS3, SPPL2A, SPPL2B, SPPL2C, SPPL3, SPRED2, SPTBN5, SPTLC1, SPTLC2, SPTLC3, SPTSSA, SPTSSB, SQLE, SRD5A1, SRD5A2, SRD5A3, SREBF1, SREBF2, SRGN, SRI, SRPRA, SRPRB, SSR1,
SSR2, SSTR3, ST20, ST3GAL1, ST3GAL2, ST3GAL3, ST3GAL4, ST3GAL5, ST3GAL6, ST6GAL1, ST6GAL2, ST6GALNAC1, ST6GALNAC2, ST6GALNAC3, ST6GALNAC4, ST6GALNAC5, ST6GALNAC6, ST8SIA1, ST8SIA2, ST8SIA3, ST8SIA4, ST8SIA5, ST8SIA6, STAB1, STAB2,
STAM, STAM2, STARD3, STARD3NL, STEAP1, STEAP2, STEAP3, STEAP4, STIM1, STIM2, STING1, STK11IP, STK26, STS, STT3A, STX10, STX12, STX16, STX17, STX18, STX1A, STX5, STX6, STX7, STX8,
SUCO, SUN1, SUN2, SURF4, SV2A, SV2B, SV2C, SVIP, SVOP, SYBU, SYCN, SYN2, SYN3, SYNDIG1, SYNE1, SYNE2, SYNE3, SYNGR1, SYNGR2, SYNGR3, SYNGR4, SYNPR, SYP, SYT1, SYT10,
SYT11, SYT12, SYT2, SYT3, SYT4, SYT5, SYT6, SYT7, SYT8, SYT9, SYTL4, SYVN1, TAB1, TAB2, TAB3, TAP1, TAP2, TAPBP, TAPBPL, TAS2R4, TAS2R43, TAS2R46, TBC1D20, TBC1D5, TBK1,
TBXAS1, TCIRG1, TCTN2, TCTN3, TECPR1, TECR, TEKT3, TESPA1, TEX101, TF, TH, TICAM1, TLCD3B, TLR1, TLR3, TLR4, TLR6, TLR7, TLR8, TLR9, TM6SF1, TM6SF2, TM7SF2, TM9SF1, TM9SF2,
TMBIM1, TMBIM4, TMBIM6, TMC6, TMC8, TMCC1, TMCO1, TMED1, TMED10, TMED2, TMED3, TMED4, TMED5, TMED6, TMED9, TMEM106B, TMEM106C, TMEM109, TMEM115, TMEM129, TMEM130, TMEM132A, TMEM138, TMEM147, TMEM163,
TMEM165, TMEM167A, TMEM167B, TMEM17, TMEM174, TMEM175, TMEM192, TMEM208, TMEM214, TMEM231, TMEM35A, TMEM38A, TMEM38B, TMEM59, TMEM59L, TMEM63A, TMEM67, TMEM74, TMEM79, TMEM9, TMF1, TMPRSS3, TMTC2, TMX1, TMX3,
TNFRSF1A, TNKS, TNKS2, TOM1L1, TOMM34, TOMM40L, TOR1AIP2, TPCN1, TPCN2, TPST1, TPST2, TPTE2, TRAF6, TRAM1, TRAM1L1, TRDN, TREX1, TRIM13, TRIM23, TRIP11, TRIQK, TRPM8, TSG101, TSPAN1, TSPEAR,
TSPO, TSPO2, TTC1, TTC8, TTC9B, TTYH1, TUSC3, TXNDC11, TYR, TYRO3, TYRP1, UBA1, UBA52, UBB, UBC, UBE2D3, UBE2J1, UBE2J2, UBIAD1, UBQLN4, UBXN4, UCHL1, UFL1, UGCG, UGT1A1,
UGT1A10, UGT1A3, UGT1A4, UGT1A5, UGT1A6, UGT1A7, UGT1A8, UGT1A9, UGT2B10, UGT2B11, UGT2B15, UGT2B17, UGT2B28, UGT2B4, UGT2B7, ULK1, ULK2, UMOD, UNC50, UNC93B1, UPK3A, USE1, USO1, USP17L2, USP19,
USP30, UST, UXS1, VAC14, VAMP1, VAMP2, VAMP3, VAMP4, VAMP7, VAMP8, VAPA, VAPB, VASN, VAT1, VCP, VDAC1, VDAC2, VDAC3, VKORC1, VKORC1L1, VMA21, VMP1, VPS11, VPS16, VPS18,
VPS25, VPS26A, VPS28, VPS29, VPS33A, VPS33B, VPS35, VPS37A, VPS37B, VPS37C, VPS37D, VPS39, VPS41, VPS45, VPS4A, VPS4B, VPS52, VPS53, VRK2, VTA1, VTI1A, VTI1B, WASHC1, WASHC2A, WASHC2C,
WASL, WDR11, WDR41, WDR44, WDR45, WDR45B, WFS1, WHAMM, WIPI1, WIPI2, WLS, WNT3A, WNT5A, XBP1, XXYLT1, XYLT1, XYLT2, YIF1A, YIPF5, YIPF7, YKT6, ZDHHC13, ZDHHC16, ZDHHC17, ZDHHC2,
ZDHHC21, ZDHHC3, ZDHHC6, ZDHHC9, ZFYVE16, ZFYVE26, ZFYVE27, ZFYVE28, ZFYVE9, ZG16, ZMPSTE24, ZNRF1, ZNRF2, ZW10
